MTERF3 (mitochondrial transcription termination factor 3)
Homo sapiens, ChEA3 tissue library, brain

Content: genes co-expressed with the factor in samples of this tissue

Co-expressed genes (300):
RP11-259P15.4, RP3-520B18.1, MEIOB, FANCB, RP11-351O1.4, H2AZ1, AC013267.1, AC006042.8, HSPD1P5, SETP17, OSTCP8, C5orf34, RP11-1072C15.1, NPM1, MAD2L1, SET, MIR1915HG, VRK2, HELLS, SMC4, DNAJC19P5, TAL2, HMGN2, RPL30P2, LINC03124,
RP11-51L5.5, NLGN4Y, ZNF98, PAICS, HAUS1, CDK1, GUSBP3, BARD1, OSTC, DCUN1D4, CENPK, NUP107, CENPE, RP11-30B1.1, ZDHHC13, RALGAPA1P1, PRDX3, SLX4IP, HMGB2, PSMA3, NUF2, FLVCR1, PTTG1, ZNF284, LRRN4,
SLC25A3P1, NASP, EVI5, FANCD2, CCT5, SNRPE, TRMT13, ZNF43, PCLAF, CKS2, RUMY1, BIRC5, SMC3, EIF3M, HNRNPR, HMGB1, CCNB2, SUMO1, GMNN, SALL4, AC109638.1, EXOSC8, RPL5, TPX2, RAN,
DDX43P2, DBF4, PPA2, NR6A1, SSB, SRSF3, SNRPG, SKIDA1, DUX4L33, RPP30, SAR1A, TMEM170A, LSM5, NOP58, RPL21, TSPAN6, BSNDP3, ZNF518B, CKS1B, NAE1, KRT8P35, SCML2, RMI1, RIN2, C2orf76,
TRA2A, NEIL3, RP11-211A18.2, UGGT2, KCNMB3, MMS22L, IPO5P1, SRP9, STX8P1, AC019070.1, CENPU, CCDC138, RP11-307A17.2, ANP32E, G3BP1, THOC2, ARHGAP11A, RPL3P2, PRPF40A, PSAT1, GUSBP5, HMMR, SRSF7, PCNA, CHD1,
RBMX, NXNL2, CKAP2, TPRKB, FKBP3, KRT71, NHSL1, MLF1, PSMB1, MSH6, HSPE1, CCNB1, TLK1, TMEM131L, CCAR1, ORC6, HAT1, HSPD1, ZWINT, LSM12, RP11-646I6.3, UTP15, RRM1, ARF6, PAFAH1B2,
YEATS4, PPP6R3, NCAPG, TXLNGY, SUMO2, C18orf54, DPY30, PPP1CB, ILF2, RBL1, LBR, MRE11, IGDCC4, RPS4Y1, IFT81, DUXAP9, PRELID2, VPS26A, UTS2B, SUGT1, CBR4, HMGN3, NUSAP1, ECT2, RP11-797J4.1,
RAD51AP1, TENT2, CEP44, RO60, QTRT2, PIGF, SGO1, CSE1L, STRN3, CNOT8, ANXA8, COA1, PTBP2, SRSF10, RBBP8, CRYBB2P1, TMEM33, PLK4, PSMG2, DCP2, CSRP2, SDHD, E2F8, PTGIS, CDH16,
DUSP10, CCT6A, RP11-572P18.1, BUB1B, RTTN, KIF20B, CCNG1, CKAP2L, UBE3D, AK6, BLM, RPL9P30, CDCA7, SYNC, TMX1, MRPL22, MRPL13, INHBB, CLSPN, UHRF1, RPS3, TMSB15A, ACRV1, TARM1, ABHD18,
CDCA7L, GMPS, ETNK1, TP53, HSP90AB7P, PRIM2, DRAM2, IGF2BP3, RRP15, NUP37, CDV3, SS18L2, AASS, TMPO, POLE2, RP11-602M11.4, PARD6B, UBE2T, TOX3, DCLRE1C, INTS6, THRAP3, EZH2, KIF4A, DERA,
NUDCD2, CDC7, NDUFV2P1, CEBPZ, ACSS3, ASPN, ZGRF1, KLHL28, SINHCAF, ZNF280B, CDKN3, LSM6, ELOVL6, CIBAR1, CCDC77, EIF3H, XRCC5, SNX2, METTL1, CNOT9, MTPAP, BCCIP, OCLN, ESCO2, MCM8,
TMEM68, SNRPD1, EIF4E, HNRNPA2B1, EEF1E1, COPS8, SMARCE1, LAP3P2, SMARCC1, ZNF121, CASP2, PSMA2, CAPZA1, RRM2, MGME1, AC099799.1, BAZ1A, PRTG, FDPS, DEPDC1B, PTGES3, WDR76, NAP1L1, HMGB1P5, TOMM5
